Gene list: intra-Golgi vesicle-mediated transport (GO:0006891)
Species: Drosophila melanogaster
Database: FlyEnrichr library GO Biological Process 2018
Set type: genes annotated to a Gene Ontology biological process

Genes (28):
- alphaCOP (Coat Protein (coatomer) alpha)
- alphaSnap (alpha Soluble NSF attachment protein)
- Bet3 (Blocked early in transport 3)
- beta'COP (Coat Protein (coatomer) beta')
- betaCOP (Coat Protein (coatomer) beta)
- brun (brunelleschi)
- CG31495 (uncharacterized protein)
- CG43322 (uncharacterized protein)
- Cog1 (Component of oligomeric golgi complex 1)
- Cog2 (Component of oligomeric golgi complex 2)
- Cog3 (Component of oligomeric golgi complex 3)
- Cog4 (Component of oligomeric golgi complex 4)
- Cog6 (Component of oligomeric golgi complex 6)
- Cog7 (Component of oligomeric golgi complex 7)
- Cog8 (Component of oligomeric golgi complex 8)
- comt (comatose)
- epsilonCOP (Coat Protein (coatomer) epsilon)
- fws (four way stop)
- gammaCOP (Coat Protein (coatomer) gamma)
- Golgin84 (Golgin-84)
- Gos28 (Golgi SNARE, 28 kDa)
- Membrin (membrin)
- Nsf2 (N-ethylmaleimide-sensitive factor 2)
- Rab6 (Rab6)
- sau (sauron)
- SIDL (Shal Interactor of Di-Leucine Motif)
- Vti1a (Vesicle transport through interaction with t-SNAREs 1a)
- Vti1b (Vesicle transport through interaction with t-SNAREs 1b)
